Organism: Homo sapiens
Source: miEAA, GO Annotations indirect mature

microRNAs (14):
hsa-miR-2682-3p, hsa-miR-3152-5p, hsa-miR-3194-5p, hsa-miR-4257, hsa-miR-4469, hsa-miR-6778-3p, hsa-miR-6781-3p, hsa-miR-6791-3p, hsa-miR-6819-3p, hsa-miR-6829-3p, hsa-miR-6836-3p, hsa-miR-6847-5p, hsa-miR-6849-3p, hsa-miR-6877-3p

microRNA set: dGDP catabolic process (GO:0046067)
